Organism: Saccharomyces cerevisiae S288C
Source: Alliance of Genome Resources disease annotations
Evidence codes: IEA electronic annotation

Associated genes (17):
- MET13 (methylenetetrahydrofolate reductase (NAD(P)H) MET13): implicated via orthology, IEA based on MTHFR (Hsa)
- MET12 (methylenetetrahydrofolate reductase (NAD(P)H) MET12): implicated via orthology, IEA based on MTHFR (Hsa)
- ATP4 (F1F0 ATP synthase subunit 4): marker via orthology, IEA based on ATP5PB (Hsa)
- DAL80 (Dal80p): marker via orthology, IEA based on GATA2 (Hsa)
- GAT1 (Gat1p): marker via orthology, IEA based on GATA1 (Hsa), GATA2 (Hsa)
- ISU1 (iron-binding protein ISU1): marker via orthology, IEA based on ISCU (Hsa)
- OLI1 (F0 ATP synthase subunit c): marker via orthology, IEA based on ATP5MC2 (Hsa)
- GZF3 (Gzf3p): marker via orthology, IEA based on GATA1 (Hsa), GATA2 (Hsa)
- ATP5 (F1F0 ATP synthase subunit 5): marker via orthology, IEA based on ATP5PO (Hsa)
- SFH1 (Sfh1p): marker via orthology, IEA based on SMARCB1 (Hsa)
- BCK1 (mitogen-activated protein kinase kinase kinase BCK1): implicated via orthology, IEA based on MAP3K8 (Hsa) | marker via orthology, IEA based on MAP3K8 (Hsa)
- SNF5 (Snf5p): marker via orthology, IEA based on SMARCB1 (Hsa)
- ISU2 (putative iron-binding protein ISU2): marker via orthology, IEA based on ISCU (Hsa)
- CLA4 (serine/threonine protein kinase CLA4): implicated via orthology, IEA based on PAK6 (Hsa)
- SET2 (histone methyltransferase SET2): implicated via orthology, IEA based on SETD2 (Hsa)
- SAS2 (histone acetyltransferase): marker via orthology, IEA based on KAT8 (Hsa)
- NPL3 (mRNA-binding protein NPL3): marker via orthology, IEA based on SRSF1 (Hsa), SRSF4 (Hsa), SRSF5 (Hsa), SRSF6 (Hsa)

Disease: clear cell renal cell carcinoma
A renal cell carcinoma that has material basis in cells that appear very pale or clear when examined under microscope.
Identifier: DOID:4467
Synonyms: ccRCC; clear cell carcinoma of kidney; clear cell kidney carcinoma; clear cell RCC; conventional (Clear cell) renal cell carcinoma; conventional renal cell carcinoma
Parent terms: is a renal cell carcinoma
